# PMC12486367-Supplementary_Data2.pdf-264-JUN_JUN

Organism: Homo sapiens
Source: Harmonizome dataset Rummagene Transcription Factor Associations 2026
Set type: transcription factor
Association: gene-transcription factor associations from automated text-mining of biomedical literature
Measurement: association by text-mining

Genes (60):
- SGMS2 (sphingomyelin synthase 2)
- NECTIN3 (nectin cell adhesion molecule 3)
- HCLS1 (hematopoietic cell-specific Lyn substrate 1)
- MAGEH1 (MAGE family member H1)
- TMOD3 (tropomodulin 3)
- UBB (ubiquitin B)
- PPP1R3C (protein phosphatase 1 regulatory subunit 3C)
- TLN2 (talin 2)
- SPNS2 (SPNS lysolipid transporter 2, sphingosine-1-phosphate)
- NTN4 (netrin 4)
- RBM38 (RNA binding motif protein 38)
- CLK1 (CDC like kinase 1)
- FXR2 (FMR1 autosomal homolog 2)
- TCF4 (transcription factor 4)
- LMF2 (lipase maturation factor 2)
- MTFP1 (mitochondrial fission process 1)
- ARHGEF10L (Rho guanine nucleotide exchange factor 10 like)
- HDAC5 (histone deacetylase 5)
- ARSB (arylsulfatase B)
- COQ8B (coenzyme Q8B)
- TMEM184B (transmembrane protein 184B)
- THOC2 (THO complex subunit 2)
- FAT1 (FAT atypical cadherin 1)
- MOSPD3 (motile sperm domain containing 3)
- DDX21 (DExD-box helicase 21)
- EXPH5 (exophilin 5)
- UPP1 (uridine phosphorylase 1)
- CCDC69 (coiled-coil domain containing 69)
- UBQLN2 (ubiquilin 2)
- PPP1R37 (protein phosphatase 1 regulatory subunit 37)
- RCAN3 (regulator of calcineurin 3)
- ARB2A (ARB2 cotranscriptional regulator A)
- ACOT2 (acyl-CoA thioesterase 2)
- MTCH1 (mitochondrial carrier 1)
- SMYD3 (SET and MYND domain containing 3)
- ASAP3 (ArfGAP with SH3 domain, ankyrin repeat and PH domain 3)
- POLK (DNA polymerase kappa)
- PDGFC (platelet derived growth factor C)
- RBM47 (RNA binding motif protein 47)
- BGN (biglycan)
- TCEAL1 (transcription elongation factor A like 1)
- FABP4 (fatty acid binding protein 4)
- HMG20A (high mobility group 20A)
- ST6GALNAC1 (ST6 N-acetylgalactosaminide alpha-2,6-sialyltransferase 1)
- EMC7 (ER membrane protein complex subunit 7)
- MAML2 (mastermind like transcriptional coactivator 2)
- LAYN (layilin)
- ZBTB7A (zinc finger and BTB domain containing 7A)
- TWF2 (twinfilin actin binding protein 2)
- GCAT (glycine C-acetyltransferase)
- CRYAB (crystallin alpha B)
- SLC47A1 (solute carrier family 47 member 1)
- ESAM (endothelial cell adhesion molecule)
- ARHGEF19 (Rho guanine nucleotide exchange factor 19)
- HOMER3 (homer scaffold protein 3)
- CACNB4 (calcium voltage-gated channel auxiliary subunit beta 4)
- SLC22A23 (solute carrier family 22 member 23)
- PEX1 (peroxisomal biogenesis factor 1)
- CUL3 (cullin 3)
- CPED1 (cadherin like and PC-esterase domain containing 1)

Study: PMC12486367
